PSMB4
Homo sapiens, Enrichr library BioPlex 2017

Set type: proteins that physically interact with the named protein or belong to its complex
Resource: http://bioplex.hms.harvard.edu/

Genes (24):
FBXO7, POMP, PSMA1, PSMA2, PSMA3, PSMA4, PSMA5, PSMA6, PSMA7, PSMA8, PSMB1, PSMB2, PSMB3, PSMB5, PSMB6, PSMB7, PSMB9, PSMD11, PSME1, PSME2, PSME4, PSMF1, PSMG1, PSMG2
